Organism: Homo sapiens
Source: ChEA3 tissue library, all tissues
Content: genes co-expressed with the factor in samples of this tissue

Co-expressed genes (300):
STS, ESR1, ALDH3B2, SPDEF, RHOXF1P3, STARD10, TRIM37, CREB3L4, ABCC5, PIK3R3, ATP6AP1, SNCG, NCOA3, XBP1, GHR, FREM2, DCPH1, RP11-307A17.2, TRPM7, PLXNA3, PSMD6, CFAP69, EFCAB3, ABCG1, POU5F1P5,
TMEM150C, ACOT11, TPH2, OLA1P3, SEMA3F, HCAR1, ARHGAP8, APOL4, AP002962.1, SPATA33, TIGD1, CDH1, HTN1, AL023806.1, RP11-167N24.3, TBC1D9, AKR1B15, POU5F2, CCDC122, ZC3H11D, AC013474.4, LINC02898, ASB3, FAM228B, KCNV1,
SLFN12L, PROM2, INO80C, RP11-455G16.1, FER1L5, ELAPOR1, SPATA6L, TMEM164, ZNF611, MYO5C, ZMYND8, HID1, REDIC1, ZNF471, LDHAL6CP, RP11-12A20.12, CCDC125, DDHD1, RP11-526A4.1, CTD-2554C21.2, TEX9, ZNF480, BMS1P17, CCDC169, IGFL4,
ZNF415P1, CYB5R4, ALPK1, TMED3, BCAS3, TCF23, GSG1, RPL23AP47, SYTL2, NXNL2, POLN, ASPA, DYNAP, FBXO15, HLA-L, TPTE2P2, KIAA2012, ZNF670-ZNF695, EML6, INTU, CYB5R5, TCAF2, RP11-568K15.1, SCART1, ZNF385C,
ZNF500, C2orf92, ANKLE1, RP5-1063M23.3, PKD1L2, SIRAL2, ERVW-1, SLC39A6, CLN5, TRIM33, WTIP, NUGGC, GSTO2, BCAS4, FCRLB, POC1B, CATSPERB, AC156455.2, AP4S1, FBXO48, USHBP1, RPAP2, SHISA9, MCF2L2, RP11-153M7.3,
FRK, XRCC2, DNM1P51, LHFPL5, RGPD5, SFXN2, AC008072.1, AVL9, EPN3, RAP2C, SULF2, FBXO24, RP1-76C18.1, YWHAQP5, PGBD2, ARHGAP28, CLLU1, TASP1, PCDHGA8, HTRA4, TEX35, TMEM212, ZNF713, CCDC30, ALDH4A1,
TPRXL, ZNF519, FSIP2, PPP5D1P, HELB, CCDC200, FAM241A, SLC14A2, RP11-646I6.3, EYS, NOPCHAP1, FUT8, POTEC, B3GALT5, BP-2189O9.2, PRDM7, CCDC83, MTRFR, CFAP92, ATP5F1AP10, ZBTB8B, SETMAR, MYCBPAP, ESRP2, AKT1,
ZNF37A, NDUFAF5, STRC, ZNF814, MIPOL1, KIAA1328, C2orf81, AL365202.1, CFAP97D1, MEIOC, ADAMTSL3, RP5-1000K24.2, TMC2, SLC2A11, CATSPERG, CA5B, TMEM182, B4GALNT2, ATP9B, EPPIN, PATE4, RASEF, FOXL2NB, WHAMMP3, AP006285.1,
AP006285.2, PDE6A, RP11-536C10.3, SNX29P2, SPTLC3, PDXDC2P, USP8, RP11-44F14.1, OPA3, SLC12A2, AC005176.2, NPAP1, MTCO3P39, ZNF557, PCDHA4, GNRHR2, RP11-74M13.4, AC008132.13, CYP4F23P, SEMA4C, F2RL3, CH17-472G23.2, LCLAT1, ASTN2, MBD5,
RP11-226E21.4, TYW5, RP11-428G5.7, FAM153B, ANKEF1, AL645728.1, REXO1L1P, SHC4, RDH16, EPB41L4A, SIGLEC10, ALG11, SYBU, EID2B, CTB-50L17.14, LINC00680, SLC22A25, TPD52L1, ANKRD36BP2, CATSPER2, ZNF675, RP11-726G1.1, FAM47E, GUSBP2, TOGARAM2,
STPG1, USP32, CCDC38, GLIPR1L2, EFCAB12, ABCB9, ZNF780A, RP11-169L17.3, RP11-124L9.2, CA5A, ZNF844, ANXA13, DDI1, MPV17L, OR7D2, RP11-157L3.11, PPM1D, ZNF280D, FGF13, KCNE4, LARGE1, CTD-2568A17.1, CCDC158, AKAP5, ZNF774,
AC006014.8, ZNF19, GRHL2, GTF2IP7, KIR3DX1, ENOSF1, ATOSA, FBXW12, FTO, TTC7B, MYLK3, ZNF382, ANKRD36, TRIM73, MDM4, RP11-484L7.2, MORC4, FCRL5, ABCA9, KYNU, GALR1, RRN3P1, FGFR4, R3HDM2, RP1-217P22.2

Transcription factor: ESR2 (estrogen receptor 2)
